Organism: Danio rerio
Source: FishEnrichr library GO Biological Process 2018
Set type: genes annotated to a Gene Ontology biological process

Genes (51):
alk, brat1, ddr1, ddr2a, ddr2b, ddr2l, epha3, epha4a, epha4b, epha4l, epha6, epha7, epha8, ephb2a, ephb2b, ephb4a, erbb2, fgfr1a, fgfr1b, flt1, flt3, flt4, fmr1, hgfa, igf1ra,
igf1rb, kdrl, lmtk2, LOC100329589, ltk, mertka, musk, ntrk2a, ntrk2b, ntrk3a, ntrk3b, pdgfra, pgfb, rack1, ret, ror1, ror2, ros1, ryk, si:ch73-40a2, tek, tyro3, vegfaa, vegfab, vegfba,
vegfbb

Set: positive regulation of phosphorylation (GO:0042327)
